Organism: Homo sapiens
Source: Gene Ontology annotations
Aspect: biological process
Evidence codes: IEA electronic annotation

Genes annotated directly (1):
- NOS1: involved in, IEA

Further genes annotated to more specific terms (1):
GUCY1A1

GO term: synaptic signaling by nitric oxide
Cell-cell signaling to or from a synapse, mediated by nitric oxide.
Identifier: GO:0099163
Parent terms: is a synaptic signaling
Child terms with annotated genes: trans-synaptic signaling by nitric oxide (1)
